Organism: Homo sapiens
Source: Probes & Drugs

Targets (4):
- EP300 (EP300 lysine acetyltransferase): biochemical pActivity 5.3; cellular pActivity 5.3
- KAT2B (lysine acetyltransferase 2B): cellular pActivity 5.07
- KAT5 (lysine acetyltransferase 5): cellular pActivity 4.62
- KAT8 (lysine acetyltransferase 8): cellular pActivity 4.37

Compound: ANACARDIC ACID
